# squamous cell carcinoma

Organism: Xenopus laevis
Source: Alliance of Genome Resources disease annotations
Further genes annotated only to more specific terms: 395
Evidence codes: IEA electronic annotation

A carcinoma that derives from squamous epithelial cells.

Associated genes (64):
- anxa1.2.L (annexin A1 gene 2 L homeolog): marker via orthology, IEA based on ANXA1 (Hsa)
- anxa1.2.S (annexin A1 gene 2 S homeolog): marker via orthology, IEA based on ANXA1 (Hsa)
- anxa1.3.L (annexin A1 gene 3 L homeolog): marker via orthology, IEA based on ANXA1 (Hsa)
- anxa1.3.S (annexin A1 gene 3 S homeolog): marker via orthology, IEA based on ANXA1 (Hsa)
- anxa1.L (annexin A1 gene 1 L homeolog): marker via orthology, IEA based on ANXA1 (Hsa)
- anxa1.S (annexin A1 gene 1 S homeolog): marker via orthology, IEA based on ANXA1 (Hsa)
- ccnd1.L (cyclin D1 L homeolog): implicated via orthology, IEA based on CCND1 (Hsa)
- ccnd1.S (cyclin D1 S homeolog): implicated via orthology, IEA based on CCND1 (Hsa)
- ccne1.L (cyclin E1 L homeolog): marker via orthology, IEA based on CCNE1 (Hsa)
- ccne1.S (cyclin E1 S homeolog): marker via orthology, IEA based on CCNE1 (Hsa)
- cdkn1a.L (cyclin-dependent kinase inhibitor 1A L homeolog): marker via orthology, IEA based on CDKN1A (Hsa)
- cdkn1a.S (cyclin-dependent kinase inhibitor 1A S homeolog): marker via orthology, IEA based on CDKN1A (Hsa)
- cdkn2b.L (cyclin-dependent kinase inhibitor 2B L homeolog): marker via orthology, IEA based on CDKN2B (Hsa)
- cdkn2b.S (cyclin-dependent kinase inhibitor 2B S homeolog): marker via orthology, IEA based on CDKN2B (Hsa)
- cfh.L (complement factor H L homeolog): marker via orthology, IEA based on CFH (Hsa)
- cfh.S (complement factor H S homeolog): marker via orthology, IEA based on CFH (Hsa)
- ctla4.L (cytotoxic T-lymphocyte associated protein 4 L homeolog): implicated via orthology, IEA based on CTLA4 (Hsa)
- ctla4.S (cytotoxic T-lymphocyte associated protein 4 S homeolog): implicated via orthology, IEA based on CTLA4 (Hsa)
- dusp1.L (dual specificity phosphatase 1 L homeolog): marker via orthology, IEA based on DUSP1 (Hsa)
- dusp1.S (dual specificity phosphatase 1 S homeolog): marker via orthology, IEA based on DUSP1 (Hsa)
- egr1.L (early growth response 1 L homeolog): marker via orthology, IEA based on EGR1 (Hsa)
- egr1.S (early growth response 1 S homeolog): marker via orthology, IEA based on EGR1 (Hsa)
- fgf7.L (fibroblast growth factor 7 L homeolog): marker via orthology, IEA based on FGF7 (Hsa)
- fgf7.S (fibroblast growth factor 7 S homeolog): marker via orthology, IEA based on FGF7 (Hsa)
- fgfr2.L (fibroblast growth factor receptor 2 L homeolog): marker via orthology, IEA based on FGFR2 (Hsa)
- fgfr2.S (fibroblast growth factor receptor 2 S homeolog): marker via orthology, IEA based on FGFR2 (Hsa)
- fhit.L (fragile histidine triad L homeolog): implicated via orthology, IEA based on FHIT (Hsa)
- fhit.S (fragile histidine triad S homeolog): implicated via orthology, IEA based on FHIT (Hsa)
- gstp1.L (glutathione S-transferase pi 1 L homeolog): implicated via orthology, IEA based on GSTP1 (Hsa)
- hras.L (HRas proto-oncogene, GTPase L homeolog): implicated via orthology, IEA based on HRAS (Hsa)
- ing1.L (inhibitor of growth family member 1 L homeolog): implicated via orthology, IEA based on ING1 (Hsa)
- ing1.S (inhibitor of growth family member 1 S homeolog): implicated via orthology, IEA based on ING1 (Hsa)
- irak1.L (interleukin 1 receptor associated kinase 1 L homeolog): implicated via orthology, IEA based on IRAK1 (Hsa)
- irak1.S (interleukin 1 receptor associated kinase 1 S homeolog): implicated via orthology, IEA based on IRAK1 (Hsa)
- kmt2c.L (lysine methyltransferase 2C L homeolog): implicated via orthology, IEA based on KMT2C (Hsa)
- kmt2c.S (lysine methyltransferase 2C S homeolog): implicated via orthology, IEA based on KMT2C (Hsa)
- lzts1.L (leucine zipper, putative tumor suppressor 1 L homeolog): implicated via orthology, IEA based on LZTS1 (Hsa)
- lzts1.S (leucine zipper, putative tumor suppressor 1 S homeolog): implicated via orthology, IEA based on LZTS1 (Hsa)
- manf.L (mesencephalic astrocyte-derived neurotrophic factor L homeolog): implicated via orthology, IEA based on MANF (Hsa)
- manf.S (mesencephalic astrocyte-derived neurotrophic factor S homeolog): implicated via orthology, IEA based on MANF (Hsa)
- mmp2.S (matrix metallopeptidase 2 S homeolog): marker via orthology, IEA based on MMP2 (Hsa)
- mmp9.2.L (matrix metallopeptidase 9 gene 2 L homeolog): marker via orthology, IEA based on MMP9 (Hsa)
- mmp9.2.S (matrix metallopeptidase 9 gene 2 S homeolog): marker via orthology, IEA based on MMP9 (Hsa)
- mmp9.S (matrix metallopeptidase 9 gene 1 S homeolog): marker via orthology, IEA based on MMP9 (Hsa)
- mthfr.L (methylenetetrahydrofolate reductase (NAD(P)H) L homeolog): implicated via orthology, IEA based on MTHFR (Hsa)
- mthfr.S (methylenetetrahydrofolate reductase (NAD(P)H) S homeolog): implicated via orthology, IEA based on MTHFR (Hsa)
- oca2.L (oculocutaneous albinism II L homeolog): implicated via orthology, IEA based on OCA2 (Hsa)
- ripk1.L (receptor interacting serine/threonine kinase 1 L homeolog): marker via orthology, IEA based on RIPK1 (Hsa)
- ripk1.S (receptor interacting serine/threonine kinase 1 S homeolog): marker via orthology, IEA based on RIPK1 (Hsa)
- rpe65.L (retinal pigment epithelium-specific protein 65kDa L homeolog): marker via orthology, IEA based on RPE65 (Hsa)
- rpe65.S (retinal pigment epithelium-specific protein 65kDa S homeolog): marker via orthology, IEA based on RPE65 (Hsa)
- rspo1.L (R-spondin 1 L homeolog): implicated via orthology, IEA based on RSPO1 (Hsa)
- rspo1.S (R-spondin 1 S homeolog): implicated via orthology, IEA based on RSPO1 (Hsa)
- sash1.S (SAM and SH3 domain containing 1 S homeolog): implicated via orthology, IEA based on SASH1 (Hsa)
- sox2.L (SRY-box 2 L homeolog): marker via orthology, IEA based on SOX2 (Hsa)
- sox2.S (SRY-box 2 S homeolog): marker via orthology, IEA based on SOX2 (Hsa)
- stat3.L (signal transducer and activator of transcription 3 gene 1 L homeolog): implicated via orthology, IEA based on STAT3 (Hsa)
- tlr9.L (toll like receptor 9 L homeolog): marker via orthology, IEA based on TLR9 (Hsa)
- tp53.L (tumor protein p53 L homeolog): marker via orthology, IEA based on TP53 (Hsa)
- tp53.S (tumor protein p53 S homeolog): marker via orthology, IEA based on TP53 (Hsa)
- vdr.L (vitamin D receptor L homeolog): implicated via orthology, IEA based on VDR (Hsa)
- vdr.S (vitamin D receptor S homeolog): implicated via orthology, IEA based on VDR (Hsa)
- xrcc5.L (X-ray repair complementing defective repair in Chinese hamster cells 5 L homeolog): marker via orthology, IEA based on XRCC5 (Hsa)
- xrcc6.L (X-ray repair complementing defective repair in Chinese hamster cells 6 L homeolog): marker via orthology, IEA based on XRCC6 (Hsa)

Identifier: DOID:1749
Synonyms: epidermoid carcinoma; malignant squamous cell tumor; planocellular carcinoma; SCC; squamous carcinoma; squamous carcinomas
Parent terms: is a carcinoma; is a squamous cell neoplasm
Child terms with annotated genes: pharynx squamous cell carcinoma (5); malignant mesothelioma (37); vulva squamous cell carcinoma (6); laryngeal squamous cell carcinoma (39); skin squamous cell carcinoma (7); bladder squamous cell carcinoma (2); cervical squamous cell carcinoma (27); esophagus squamous cell carcinoma (159); lung squamous cell carcinoma (85); adenosquamous carcinoma (9); head and neck squamous cell carcinoma (91); basaloid squamous cell carcinoma (2); maxillary sinus squamous cell carcinoma (2); Aerodigestive Tract Squamous Cell Carcinoma (253)
